mitochondrial respiratory chain complex IV
Homo sapiens, miEAA, miRPathDB GO Cellular component mature

microRNAs (2):
hsa-miR-186-5p hsa-miR-23b-3p
